Organism: Caenorhabditis elegans
Source: WormBase phenotype annotations

Genes whose perturbation gives this phenotype (2):
- aak-2 (5'-AMP-activated protein kinase catalytic subunit alpha-2): (RNAi) WBPaper00027027
- pcm-1 (Protein-L-isoaspartate O-methyltransferase): (allele) WBPaper00032321

Phenotype: dauer death increased
The survival of animals in the alternative larval stage which they enter when placed under conditions of environmental stress is reduced.
Identifier: WBPhenotype:0000485
Parent terms: is a dauer larva physiology variant
